Organism: Mus musculus
Source: miEAA, GO Annotations indirect mature

microRNAs (8):
mmu-miR-124-3p, mmu-miR-24-3p, mmu-miR-329-3p, mmu-miR-362-3p, mmu-miR-466l-3p, mmu-miR-466q, mmu-miR-7b-5p, mmu-miR-9-5p

microRNA set: T cell activation involved in immune response (GO:0002286)
